# CHRYSIN

Organism: Homo sapiens
Source: Harmonizome dataset DGIdb Drug Targets 2026
Set type: drug
Association: protein-drug associations by data aggregation and curation
Measurement: association by data aggregation

A dihydroxyflavone in which the two hydroxy groups are located at positions 5 and 7. (Chemical Entities of Biological Interest Ontology, CHEBI_75095)

Genes (15):
- CYBB (cytochrome b-245 beta chain)
- TYR (tyrosinase)
- CYP1B1 (cytochrome P450 family 1 subfamily B member 1)
- CYP1A1 (cytochrome P450 family 1 subfamily A member 1)
- AHR (aryl hydrocarbon receptor)
- NR3C1 (nuclear receptor subfamily 3 group C member 1)
- SMN2 (survival of motor neuron 2, centromeric)
- SMN1 (survival of motor neuron 1, telomeric)
- HIF1A (hypoxia inducible factor 1 subunit alpha)
- ALDH1A1 (aldehyde dehydrogenase 1 family member A1)
- AR (androgen receptor)
- CYP2C19 (cytochrome P450 family 2 subfamily C member 19)
- CYP1A2 (cytochrome P450 family 1 subfamily A member 2)
- NFE2L2 (NFE2 like bZIP transcription factor 2)
- CYP3A4 (cytochrome P450 family 3 subfamily A member 4)

Link: https://dgidb.org/results?searchType=drug&searchTerms=CHRYSIN
